X-linked intellectual disability-short stature-overweight syndrome
Mus musculus, Alliance of Genome Resources disease annotations

A syndromic X-linked intellectual disability characterized by borderline to severe intellectual disability often associated with speech delay, short stature, elevated body mass index, and a truncal obesity pattern in older males that has material basis in hemizygous mutation in the THOC2 gene on chromosome Xq25.

Identifier: DOID:0112056
Synonyms: Kumar type of X-linked syndromic intellectual developmental disorder; MRX12; MRX35; MRXSK; XLID12; X-linked intellectual developmental disorder 12
Parent terms: is a syndromic X-linked intellectual disability; is a X-linked recessive disease
Evidence codes: IEA electronic annotation; TAS traceable author statement

Associated genes (2):
- Thoc2 (THO complex 2): implicated via orthology, IEA based on THOC2 (Hsa) | implicated, TAS (Thoc2<em1Gecz>) PMID:38331934
- Thoc2l (THO complex subunit 2-like): implicated via orthology, IEA based on THOC2 (Hsa)
